Organism: Aspergillus nidulans FGSC A4
Source: Gene Ontology annotations
Aspect: cellular component
Evidence codes: IBA biological aspect of ancestor; IEA electronic annotation

Genes annotated directly (4):
- ANIA_03939 (cullin culC): part of, IEA
- ANIA_08844: part of, IBA
- ANIA_09003 (uncharacterized protein): part of, IBA
- ANIA_10008 (cullin family protein): part of, IEA

Further genes annotated to more specific terms (39):
sconB, bimE, ANIA_05133, culA, ANIA_02214, ANIA_00319, ANIA_06086, ANIA_02965, ANIA_10206, ANIA_04272, ANIA_00287, ANIA_08051, ANIA_01982, ANIA_06179, ANIA_04535, ANIA_08013, ANIA_04800, ANIA_04237, ANIA_02861, ANIA_10258, ANIA_05209, ANIA_00226, ANIA_09113, ANIA_06854, ANIA_00911,
bimA, ANIA_10394, skpA, ANIA_09424, ANIA_10434, ANIA_08002, ANIA_00814, grrA, ANIA_08909, ANIA_04735, ANIA_03111, ANIA_06261, ANIA_00905, ANIA_04510

GO term: cullin-RING ubiquitin ligase complex
Any ubiquitin ligase complex in which the catalytic core consists of a member of the cullin family and a RING domain protein; the core is associated with one or more additional proteins that confer substrate specificity.
Identifier: GO:0031461
Synonyms: CRL complex; cullin complex
Parent terms: is a ubiquitin ligase complex
Child terms with annotated genes: anaphase-promoting complex (16); SCF ubiquitin ligase complex (16); Cul3-RING ubiquitin ligase complex (2); Cul8-RING ubiquitin ligase complex (2); Cul4-RING E3 ubiquitin ligase complex (5)
